Organism: Homo sapiens
Source: Probes & Drugs

Targets (22):
- CAPN1 (calpain 1): biochemical pActivity 5.7
- CAPN2 (calpain 2): biochemical pActivity 5.69
- CTSB (cathepsin B): biochemical pActivity 5.52
- PSMA1 (proteasome 20S subunit alpha 1): biochemical pActivity 5.87
- PSMA2 (proteasome 20S subunit alpha 2): biochemical pActivity 5.87
- PSMA3 (proteasome 20S subunit alpha 3): biochemical pActivity 5.87
- PSMA4 (proteasome 20S subunit alpha 4): biochemical pActivity 5.87
- PSMA5 (proteasome 20S subunit alpha 5): biochemical pActivity 5.87
- PSMA6 (proteasome 20S subunit alpha 6): biochemical pActivity 5.87
- PSMA7 (proteasome 20S subunit alpha 7): biochemical pActivity 5.87
- PSMA8 (proteasome 20S subunit alpha 8): biochemical pActivity 5.87
- PSMB1 (proteasome 20S subunit beta 1): biochemical pActivity 5.87
- PSMB10 (proteasome 20S subunit beta 10): biochemical pActivity 5.87
- PSMB11 (proteasome subunit beta 11): biochemical pActivity 5.87
- PSMB2 (proteasome 20S subunit beta 2): biochemical pActivity 5.87
- PSMB3 (proteasome 20S subunit beta 3): biochemical pActivity 5.87
- PSMB4 (proteasome 20S subunit beta 4): biochemical pActivity 5.87
- PSMB5 (proteasome 20S subunit beta 5): biochemical pActivity 5.87
- PSMB6 (proteasome 20S subunit beta 6): biochemical pActivity 5.87
- PSMB7 (proteasome 20S subunit beta 7): biochemical pActivity 5.87
- PSMB8 (proteasome 20S subunit beta 8): biochemical pActivity 5.87
- PSMB9 (proteasome 20S subunit beta 9): biochemical pActivity 5.87

Compound: PD138516
